Organism: Caenorhabditis elegans
Source: Alliance of Genome Resources disease annotations
Evidence codes: IEA electronic annotation

Associated genes (1):
- dph-2 (2-(3-amino-3-carboxypropyl)histidine synthase subunit 2): implicated via orthology, IEA based on DPH2 (Hsa)

Disease: diphthamide deficiency syndrome 2
A diphthamide deficiency syndrome that has material basis in homozygous or compound heterozygous mutations in the DPH2 gene on chromosome 1p34.1.
Identifier: DOID:0070478
Synonyms: DEDSSH2; developmental delay with short stature, dysmorphic facial features, and sparse hair 2
Parent terms: is a diphthamide deficiency syndrome; is a Facies
